GO term: behavioral response to formalin induced pain
Species: Homo sapiens
Database: Gene Ontology annotations
Description: Any process that results in a change in the behaviour of an organism as a result of a formalin pain stimulus.
Identifier: GO:0061368
Parent terms: is a behavioral response to chemical pain
Aspect: biological process
Evidence codes: IEA electronic annotation; ISS sequence or structural similarity

Genes annotated directly (2):
- SCN11A (sodium voltage-gated channel alpha subunit 11): involved in, IEA
- ADAM11 (ADAM metallopeptidase domain 11): involved in, ISS
